Organism: Homo sapiens
Source: Enrichr library Rummagene signatures
Set type: gene sets mined from supplementary tables of open-access papers
Resource: https://rummagene.com/

Labelled up (32):
ARID1A, CDH4, DLAT, DLST, DNAJA3, EDEM3, FADS2, FDFT1, GPC4, HMGA2, HNRNPC, HNRNPCL1, HNRNPCL2, HNRNPCL4, IGF2R, ITGA6, ITGB1, KRAS, LAMC1, LMAN1, MACROH2A1, MMP1, NAGLU, NDUFAF1, NDUFAF2,
NUP210, P4HA1, PLOD1, SAP18, SRSF4, TYMP, WDR5

Set: PMC9814437-12953 2022 201 MOESM4 ESM.xlsx-Up Pathway2Protein-Gene Name
Study: PMC9814437
